Organism: Arabidopsis thaliana
Source: miEAA, miRBase Seed family mature

microRNAs (2):
- ath-miR165a-5p
- ath-miR166e-5p

microRNA set: GAAUGUU
